Organism: Homo sapiens
Source: Gene Ontology annotations
Aspect: biological process
Evidence codes: IBA biological aspect of ancestor; IDA direct assay; IEA electronic annotation; IEP expression pattern; IMP mutant phenotype; ISS sequence or structural similarity; TAS traceable author statement

Genes annotated directly (16):
- MT2A (metallothionein 2A): involved in, IEP PMID:11168427; IBA
- MT1L (metallothionein 1L (pseudogene)): involved in, IEP PMID:8119276; IBA
- MT1G (metallothionein 1G): involved in, IEP PMID:11168427; IEP PMID:15735762; IEP PMID:3403543; IDA PMID:7559655; 2 more
- MT1F (metallothionein 1F): involved in, ISS; IBA
- GLRA1 (glycine receptor alpha 1): involved in, IDA PMID:16144831
- MT1X (metallothionein 1X): involved in, IEP PMID:11168427; IBA
- ATP13A2 (ATPase cation transporting 13A2): involved in, TAS PMID:26392192
- HVCN1 (hydrogen voltage gated channel 1): involved in, IDA PMID:22020278
- MT1H (metallothionein 1H): involved in, IEP PMID:11168427; IEP PMID:8119276; IBA
- MT1M (metallothionein 1M): involved in, ISS; IBA
- ZNF658 (zinc finger protein 658): involved in, IMP PMID:25582195
- GLRA2 (glycine receptor alpha 2): involved in, IDA PMID:23895467
- P2RX4 (purinergic receptor P2X 4): involved in, ISS
- MT1B (metallothionein 1B): involved in, IEP PMID:11168427; IBA
- MT1E (metallothionein 1E): involved in, IEP PMID:11168427; IEP PMID:8119276; IBA
- MT1A (metallothionein 1A): involved in, IEP PMID:11168427; IBA

Genes annotated directly: involved in, IBA (4):
- MT1DP (metallothionein 1D, pseudogene)
- MT1HL1 (metallothionein 1H like 1)
- MT3 (metallothionein 3)
- MT4 (metallothionein 4)

Genes annotated directly: involved in, IEA (4):
- KCNK3 (potassium two pore domain channel subfamily K member 3)
- MTF1 (metal regulatory transcription factor 1)
- PARP1 (poly(ADP-ribose) polymerase 1)
- TSPO (translocator protein)

GO term: cellular response to zinc ion
Any process that results in a change in state or activity of a cell (in terms of movement, secretion, enzyme production, gene expression, etc.) as a result of a zinc ion stimulus.
Identifier: GO:0071294
Synonyms: cellular response to zinc
Parent terms: is a response to zinc ion; is a cellular response to metal ion
